Organism: Homo sapiens
Source: PANTHER Pathway, Enrichment Map gene sets

Genes (69):
RALA, RAC2, PIK3CG, MAPK3, MAP3K7CL, RPS6KA6, ARAF, RHOB, STAT1, MAP2K1, PLD2, MAP3K4, MAPKAPK2, AKT1, PIK3CA, MAPKAPK3, STAT3, SRF, RALB, PLD1, MAPK10, RAF1, RALGDS, PAK3, MAP2K2,
SHC1, GSK3B, RPS6KA2, ATF2, RHOA, MAP2K3, ETS1, MAPK14, MAPK9, MAPK12, MAPK13, AKT3, PIK3CB, RAC1, SOS2, GRB2, EXOC2, MAP2K6, ELK1, JUN, PDPK1, KRAS, PAK2, HRAS, RPS6KA3,
RGL1, RPS6KA1, TIAM1, MAP2K4, RHOC, CDC42, MAPK8, MAP2K7, PIK3C3, MAPK1, PAK1, PIK3CD, GSK3A, MAPK11, MAP3K1, SOS1, NRAS, BRAF, RAC3

Pathway: Ras Pathway
Identifier: P04393
